Organism: Mus musculus
Source: Mouse Genome Informatics, Mammalian Phenotype annotations of single-gene genotypes

Genes whose perturbation gives this phenotype (2):
- Eef1d (eukaryotic translation elongation factor 1 delta): Eef1d<tm1.2Mkma>/Eef1d<tm1.2Mkma> PMID:30333725
- Smpd1 (sphingomyelin phosphodiesterase 1, acid lysosomal): Smpd1<tm1Esc>/Smpd1<tm1Esc> PMID:7670466

Phenotype: midbrain atrophy
acquired diminution of the size of the midbrain associated with wasting as from death and reabsorption of cells, diminished cellular proliferation, decreased cellular volume, pressure, ischemia, malnutrition, reduced function or malfunction, or hormonal changes
Identifier: MP:0012507
Synonyms: atrophic mesencephalon; atrophic midbrain; mesencephalon atrophy
Parent terms: is a abnormal midbrain morphology; is a brain atrophy
